Organism: Homo sapiens
Source: Gene Ontology annotations
Aspect: biological process
Evidence codes: IDA direct assay; IMP mutant phenotype

Genes annotated directly (2):
- CLEC12B (C-type lectin domain family 12 member B): involved in, IMP PMID:17562706
- CNRIP1 (cannabinoid receptor interacting protein 1): involved in, IDA (has input UniProtKB:P20272) PMID:17895407

Further genes annotated to more specific terms (10):
- CHMP6 (charged multivesicular body protein 6)
- ERRFI1 (ERBB receptor feedback inhibitor 1)
- GPRC5A (G protein-coupled receptor class C group 5 member A)
- SNX6 (sorting nexin 6)
- SOCS4 (suppressor of cytokine signaling 4)
- SOCS5 (suppressor of cytokine signaling 5)
- TSG101 (tumor susceptibility 101)
- VPS25 (vacuolar protein sorting 25 homolog)
- ZFYVE28 (zinc finger FYVE-type containing 28)
- ZGPAT (zinc finger CCCH-type and G-patch domain containing)

GO term: negative regulation of signaling receptor activity
Any process that stops, prevents or reduces the frequency, rate or extent of a signaling receptor activity.
Identifier: GO:2000272
Synonyms: negative regulation of signalling receptor activity
Parent terms: is a regulation of signaling receptor activity; is a negative regulation of molecular function
Child terms with annotated genes: negative regulation of epidermal growth factor-activated receptor activity (10)
